L-proline catabolic process
Aspergillus nidulans FGSC A4, Gene Ontology annotations

The chemical reactions and pathways resulting in the breakdown of L-proline.

Identifier: GO:0006562
Synonyms: proline breakdown; proline catabolism; proline degradation
Parent terms: is a L-proline metabolic process; is a amino acid catabolic process; is a proteinogenic amino acid catabolic process
Aspect: biological process
Evidence codes: IBA biological aspect of ancestor; IEA electronic annotation

Genes annotated directly (2):
- ANIA_06022 (uncharacterized protein): involved in, IBA
- ANIA_09278 (uncharacterized protein): involved in, IBA

Genes annotated directly: involved in, IBA; IEA (5):
- ANIA_11221 (putative proline oxidase Put1)
- prnD (protein prnD)
- ANIA_09277 (uncharacterized protein)
- prnC (1-pyrroline-5-carboxylate dehydrogenase prnC)
- ANIA_06026 (uncharacterized protein)
